Organism: Aspergillus nidulans FGSC A4
Source: Gene Ontology annotations
Aspect: cellular component
Evidence codes: IBA biological aspect of ancestor; IEA electronic annotation

Genes annotated directly (2):
- ANIA_06681: part of, IBA; IEA
- ANIA_09362 (zinc finger CCCH domain-containing RNA-binding protein): part of, IBA; IEA

GO term: U2AF complex
A heterodimeric protein complex consisting of conserved large and small U2AF subunits that contributes to spliceosomal RNA splicing by binding to consensus sequences at the 3' splice site. U2AF is required to stabilize the association of the U2 snRNP with the branch point.
Identifier: GO:0089701
Synonyms: U2 accessory factor; U2AF
Parent terms: is a nuclear protein-containing complex
